Organism: Drosophila melanogaster
Source: Gene Ontology annotations
Aspect: biological process
Evidence codes: IDA direct assay

Genes annotated directly (1):
- Sec13 (Secretory 13): involved in, IDA PMID:20144761

GO term: ecdysone-mediated polytene chromosome puffing
The decondensing (loosening) and swelling of the chromosomal sites of hormone-responsive genes on polytene chromosomes in response to increased production of the steroid hormone 20-hydroxyecdysone (ecdysone) in Drosophila larvae approaching pupation.
Identifier: GO:0035077
Parent terms: is a polytene chromosome puffing; part of cellular response to ecdysone
